# ZNF580 (zinc finger protein 580)

Organism: Homo sapiens
Source: ChEA3 tissue library, cervix
Content: genes co-expressed with the factor in samples of this tissue

Co-expressed genes (300):
NRGN TMEM160 VKORC1 ENDOG SOX12 SAC3D1 TMUB1 BBLN CUTA ITPKA AGPAT1 TLE5 STK32C ZNF524 EMD SIGMAR1 FAM234A TAB1 PCGF2 FAM171A2 PEMT TAF6 PRR7 THAP4 MBOAT7
NRTN C19orf73 MPG UBE2M CLDND2 PFN1 ENTREP3 MLF2 ASPHD1 LMAN2 MRPL41 PLPPR2 EMC6 ZNF579 ORAI1 AKT1S1 LRRC26 FBXL16 ZNRF2P1 STX10 INO80E NHERF1 FKBP8 MRPL28 AC112497.1
POMGNT2 ZNF865 SAMD10 CAMK2N2 INAFM1 CDKN2A CTU1 TUFM PAFAH1B3 PTMS MIR1199 TRIR PDXP SNTA1 UBL7 IDH3G CNOT3 MADCAM1 G6PD CLPP NUDT1 MIF CCER2 NICOL1 TSEN34
ZNF358 FLOT2 RNF187 SCAND1 RP11-566K11.2 FKBP2 HSD17B1P1 LHPP PYCR1 C19orf81 JOSD2 TSR3 NME4 POLR2E RTL8A RBPMS2 B4GALT2 NR2F6 RPL8 TMEM187 TCF3 HRCT1 TMEM37 CCNO ZNF768
RAB11B NT5DC2 DNAAF5 WBP2 BORCS6 RP11-5A19.5 PTOV1 LAGE3 FGFRL1 ATN1 DNPH1 MRPL34 UCN ANO8 CALY SH2B2 PCBD1 REEP6 GDF1 SCAMP3 CDR2L CCDC124 CTDNEP1 EFNA2 SMIM45
ROGDI TWF2 MRPL12 FAM131C SLC25A23 C1QL1 TREX1 RHBDD2 U2AF2 NDUFB10 SNRNP70 ECHS1 FOXO6 DPM3 PIERCE1 RAD23A KLHDC3 CCDC51 NPR1 AC068134.10 ZNF837 CYB5R3 RNASEK HSPBP1 GDI1
CCDC102A MAPK3 RTN2 TEAD4 PPP5C BCAT2 CAPNS1 TCEA2 MDH2 EMP3 MEF2B PRDX2 GJD3 LHX2 ATP6V0C RP11-259G18.1 GAMT PDF BCL2L12 REPIN1 ELANE OR2S1P STBD1 SLC25A6 RNF208
ZIC2 MPV17L2 NRM HOXC9 PRKCSH HOXC6 MZT2B ABHD14B CHCHD10 ECH1 POLD2 RPS11 ZNF784 FAM167B SYCE3 SDF4 PPP2R5D DNMT3L CUEDC2 COPS7A PALM TTC9B CCDC107 TRAP1 GADD45GIP1
MRPS34 NFKBIL1 GSK3A DLX4 P2RX6P VEGFB NKX2-1 PIN1 RP11-80H5.5 CCR10 SAMD1 MRPL37 ROM1 MYDGF CTXN1 TRAPPC1 PRKCG INO80B SIX2 NUP62 COPS6 CDPF1 SRM MRPL43 CDIP1
PPDPF RP4-669P10.19 XXBAC-BPG248L24.12 IQSEC2 DKKL1 FITM1 GARIN5A TRAF7 RRAS TMCC2 NIPSNAP1 SOX18 FN3KRP ZDHHC12 CMTM1 SNRPA RING1 GIP TESC CTD-2008P7.6 CDC37 DRD4 RPL18 AC006011.4 PTBP1
ALKBH7 FAM8A6P MRPS12 PNKD BSG GNAS AMHR2 FOXM1 CSNK1G2 THAP11 MRPL4 HOXC13 DDA1 SNRNP25 NDUFS6 ATP5MF-PTCD1 PPAN-P2RY11 LSM4 RP13-128O4.3 CDC34 CTD-2587H24.4 CDK5 CH507-9B2.2 SDF2L1 GTPBP6
TMEM109 RPL36 AC098831.4 ZNF428 MCAT GPX4 MBD6 CRIP1 SIRT3 KDELR1 TXNL4A SLC7A5 WBP1LP2 PRADC1 KHK TMEM9 SYNGR3 MED25 AC129492.1 ENTPD2 NME2 RP5-1061H20.3 BLOC1S4 NMRAL1 PIH1D1
